Organism: Drosophila melanogaster
Source: Alliance of Genome Resources disease annotations
Evidence codes: IEA electronic annotation

Associated genes (2):
- Prps (Phosphoribosyl pyrophosphate synthetase): implicated via orthology, IEA based on PRPS1 (Hsa), prps1a (Dre)
- CG2246 (uncharacterized protein): implicated via orthology, IEA based on PRS1 (Sce)

Disease: Charcot-Marie-Tooth disease X-linked recessive 5
A Charcot-Marie-Tooth disease X-linked that has material basis in loss-of-function mutation in the PRPS1 gene on chromosome Xq22.
Identifier: DOID:0110210
Synonyms: CMT5X; CMTX5; Familial opticoacoustic nerve degeneration and polyneuropathy; Optic atrophy, hearing loss, and peripheral neuropathy, autosomal recessive; Optic atrophy, neural deafness, and distal neurogenic amyotrophy; Optic atrophy, polyneuropathy, and deafness
Parent terms: is a Charcot-Marie-Tooth disease type X; is a cortical deafness; is a X-linked recessive disease; is a Hereditary Optic Atrophies; is a atrophic muscular disease
